GO0048260 positive regulation of receptor mediated endocytosis
Homo sapiens, miEAA, miRWalk GO mature

microRNAs (37):
- hsa-miR-503-5p
- hsa-miR-23b-3p
- hsa-miR-30c-5p
- hsa-miR-186-5p
- hsa-miR-92a-3p
- hsa-let-7c-5p
- hsa-miR-615-3p
- hsa-miR-204-5p
- hsa-miR-17-5p
- hsa-miR-21-5p
- hsa-miR-29c-3p
- hsa-miR-328-3p
- hsa-miR-125b-5p
- hsa-miR-335-5p
- hsa-miR-29a-3p
- hsa-miR-450a-5p
- hsa-miR-877-3p
- hsa-miR-99a-5p
- hsa-miR-32-5p
- hsa-miR-1260b
- hsa-miR-16-5p
- hsa-miR-106b-3p
- hsa-miR-124-3p
- hsa-miR-10a-5p
- hsa-miR-145-5p
- hsa-miR-103a-3p
- hsa-miR-15b-5p
- hsa-miR-138-5p
- hsa-miR-192-5p
- hsa-miR-143-3p
- hsa-miR-484
- hsa-miR-26b-5p
- hsa-miR-9-5p
- hsa-miR-320a-3p
- hsa-miR-301a-3p
- hsa-miR-339-5p
- hsa-miR-148b-3p
